# Gata1 (GATA binding protein 1)

Organism: Mus musculus
Source: TransmiR v3, literature

Activated microRNAs (2):
- mmu-mir-144: PMID 18303114
- mmu-mir-451: PMID 18303114
